Transcription factor: Kmt2b (lysine (K)-specific methyltransferase 2B) (part 5 of 5)
Species: Mus musculus
Database: TFLink, small- and large-scale evidence

Targets, continued:
Mrps24, Rpl18, Trim52, Strada, Rnaseh1, Fip1l1, Fbxo43, Prr16, Stx3, Arl13b, Slc61a1, Tmsb15b2, Pdxdc1, Arvcf, Tfrc, Gtse1, Ddx17, Gja1, Larp1b, Sertm1, Timm21, Sem1, Pdss2, Spata24, Gdf5,
Atp13a1, Gm43738, Sez6l2, Tbrg4, Cpa6, Camk2n1, Clns1a, Stard13, Cacng7, Crlf1, Cln8, Plat, Rexo4, Pms1, Rgs9bp, Tmem183a, Sycp2, Vps26a, Ankrd35, Rnf5, Prdx5, Sptlc1, Kin, Carmil1, Hpx,
Cep135, Zfp773, 1110004F10Rik, Zfp287, Thoc2l, Neil2, Zfp74, Snca, Ubl3, Mlf2, Sec22b, Inhba, Gabarap, Slc4a7, Tcirg1, Ptgfr, Gemin6, Bicral, Zfp580, Nt5c3, Pla2g4f, Zfp655, Cnn1, Rad21, Ogn,
Slc72a1, Tmem40, Il1r1, Syce1, Atp5pb, Smim13, Slc49a4, Tmem230, Plcxd2, Unc13a, Ptpru, Acsf2, Dennd2d, Mrm1, Exoc3, Ms4a6b, Zbtb21, Rimbp2, Cadm4, Nicn1, Whr1, Ca11, Slc30a8, Pop4, Asrgl1,
Unc93b1, Adcy6, Lrg1, Zfp563, Gm28041, Rasal2, Btaf1, Eci3, H1f5, Gfod2, Tars3, Myh7, Msh5, Rgs6, Arf6, Ggt7, Smad5, Srsf5, Sema6a, Efcab11, Helb, Dock7, Trim44, Lcp1, Cd79a,
Parp11, Surf6, Tmem198, Cd2ap, Vdr, Ccdc146, Dmrta2, Src, Mogat2, Pkm, Neil3, Gm27021, Hsd17b7, Hace1, Npc1, Adap2, Magel2, Msh6, Pds5b, Pde7a, Foxp1, Spc24, Gm10961, 2010315B03Rik, Hnrnpr,
Drd2, Fancf, Traip, Hgf, Tanc2, Vamp5, Spart, Zfp141, Thnsl1, Tagln, Spin2c, Slc26a9, Cpne2, A430033K04Rik, Atg9a, Wdr7, Spef2, Sycp3, Mapt, Flacc1, Foxo3, Cnih2, Srp72, Aldoc, 4930579F01Rik,
Tfcp2l1, Terf2ip, Pld1, Spata18, Trappc9, Cpne7, Usp21, Cd151, Spring1, H2ac10, Thoc3, Acad12, Uba5, Faap100, Zfp566, Tpp2, Zp3, Gpr35, Lsamp, Ccdc163, Dpm2, Mtf2, Thra, Slc25a36, Arid4b,
Snrnp70, Slc18a1, Stom, Cnnm1, Slc10a6, Uggt1, Prdm15, Kcnab2, Dera, Fxyd5, Supt5, Canx, Tsga10, Hspa1a, Nsdhl, Rpl31, Lcn6, Crmp1, A530016L24Rik, Zfp422, Nom1, Usp6nl, Armc10, Vmn1r45, Slx4ip,
Tusc3, Gldn, Ptprn, Eloa, Gm2381, Spred3, Nav2, Rorc, Prss57, Kcnh7, Orc3, Tex13c2, Sbspon, Nlrc3, C030005K15Rik, Dlx4, Ddb2, Zfp385a, Pogk, Elovl3, Atp7b, Med9, Rragb, Nedd8, Shisa3,
Gm21738, Zfp617, Kcnj11, Ube4b, Disp1, Srd5a2, Tmem192, Fbxw2, Erp29, Ccnb1, Ascc3, Ssrp1, Sprr1a, Tmem151a, Krt87, Drgx, Tspan17, Bola2, Trim32, Pcdh17, St8sia3, Syde2, Taf5, Riox2, H2-T5,
Krabd3, Nckap5l, Neurl2, Trh, Tmem275, Cfap410, Egfl6, Mlph, Rpl5, Stk38, Nup210, Ipo4, Mtmr11, Tmem50b, Gdpd1, Cox7a1, Hoxa7, Btbd2, Slc25a29, Mmgt1, Zfp574, Wdr41, Wfdc3, Trbv19, H2ac4,
Rpa3, Zfp697, Peli3, Sirt1, Myt1l, Cxadr, Pcdhga1, Gm5475, Adck1, Rraga, Itgb1bp1, Col5a3, Fli1, Slit3, Tmem165, Cst3, Tnpo1, Morn1, Gm10643, Exoc3l2, Btg1, Naa16, Carinh, Lipe, Mif,
Mrps15, Szrd1, Acot6, Gbp11, Mcf2l, Agbl5, Igf2bp3, Aass, Wfdc12, Nudt4, Sephs2, Zfp280c, Ciz1, Rcsd1, Lmcd1, Arhgef38, Slc2a8, Wrap73, Glyr1, Atf7ip2, Sec11a, Syncrip, Melk, Zic3, Themis,
Syndig1l, Tep1, Hspg2, Hnf4a, Flrt2, Akr1c20, Napepld, Eif4e, Pcdh8, Tasor2, Cblc, Gata3os, Tnni1, Nudc, Vhl, Lpar4, Spta1, Adcy2, Gm5447, Mycbpap, Tmigd3, Slc13a5, Mims2, Kazald1, Gpr155,
Fbxl5, Grid2, Snai3, Mrpl28, Ffar1, Ric8b, Arsa, C130032M10Rik, Mtif2, Alkbh8, Hormad2, Fbxl12, Cd83, Lvrn, Nbea, Ankrd16, Frzb, Zfp711, Rasa4, Cfap97, Tet2, Kiaa1522, Sh3bp4, Pgbd5, Glipr2,
Sik3, Zfp41, Wbp4, Mgat4b, Rpl9, Mdh1, 1700064H15Rik, Tcaf2, Smim19, Pepf, Cnksr2, Ranbp10, Axl, Qars1, Khdrbs1, Marchf3, Asb7, Ero1b, Slc7a5, Slc7a3, Rnf20, Yap1, Mllt10, Scp2, Pola2,
Akap12, B3gnt5, Zfp583, Gripap1, Mfap1b, Lmnb2, Snorc, Mybbp1a, AW146154, Traf2, Cdt1, Resp18, Rabgap1l, Rptor, Xpo1, Copb2, C130050O18Rik, Ppp6r3, Sh3gl2, Mdfic, Mitf, Defb30, Pick1, Ints6l, Eepd1,
Faap20, Psma5, Extl1, Afap1l1, Gdf9, Bgn, Ltn1, Fbrsl1, Ell2, Zfp354b, Ppp3cb, Birc3, Cadm2, Cnst, Slc25a15, Epb41l4b, Mtrf1, Lsm11, Btbd19, Fndc11, Pdhx, Pomp, Pnpla8, Abca2, Crb3,
Tesk2, Pex5, Fkbp2, Uqcc1, Ran, Odf2l, Mettl18, Dscc1, Pmel, Lmod1, Hexa, Thap11, Il2rg, Snrpb, Pan3, Thsd7b, Mdh1b, Rbm4, Nup210l, Aqp5, Plagl1, Dpp8, Romo1, Rfesd, Krt80,
Pex16, Scoc, Ccdc110, Ifrd1, Slc9a7, Kcnh1, Alg11, Npffr1, Col24a1, Rps17, Slc19a3, Zfp512b, Brf1, Slc4a2, Fancl, Coq7, Dnajc24, Ift38, Meis3, Dkk1, Thumpd1, Rb1, Nfkbie, Rhot2, Usp42,
Calcoco1, Ldaf1, Fezf1, Dbf4, Qrfpr, Cbr3, Noto, Swt1, Vps53, Zfp493, Inha, Cse1l, Ccnyl1, Hapln2, Slf1, Haghl, Rab8a, U2af1, Upk1b, Dph2, Fgf18, Tspan5, Homer1, Lbp, Gm11175,
Pnkp, Trp53i11, Il17ra, Ninj1, Kctd18, Immp2l, Tmco4, Serpinh1, Atoh7, Cldn7, Lrch1, Dbi, Lrguk, Cypt3, Lrrn1, Nsmce4a, Palm3, Fam181a, Arhgef1, Drg1, Cox18, Nnmt, Shank1, Copg2, Nusap1,
Casp3, Fam98c, Cd46, Dennd1a, Irf2bp2, Slc39a8, Zbtb47, Trpv6, Gtf2e2, Cbln3, Zbtb7c, Elmo1, Tmcc1, Zfp69, Abi1, Fam81a, Sltm, Acp7, E130114P18Rik, Scn3a, Cyp4f17, Dpagt1, Jcad, Slc15a1, Sim2,
Naa35, Kif1c, Sertad2, B3galt4, Nudt9, Clpp, Gm8369, Pon1, Usp11, Cnot9, Cybrd1, Adamts17, Efna1, Usp40, Cks2, Cdkn2c, Dcaf6, Tmprss12, Dennd1b, Plau, Rpl10l, Sox11, Agps, Cox15, Polk,
Nt5e, Prmt7, Oxld1, Phtf1, Tulp3, Cop1, Vegfd, Or13j1, Med29, Cc2d2a, Sfxn4, Gm20715, Cd1d1, Abhd8, Tmem259, Txnl1, Brdt, Zfp961, Mical2, Mtnd4l, Cct5, Bcl2a1d, Noxa1, Slc41a3, C2cd5,
Rida, Or10d3, Sclt1, Gm17349, Tmc5, Fbxo39, Entpd3, Runx3, Acss2, Cdhr4, Rtn4rl2, Adcy7, Rtl8c, Vav1, Stoml2, Vrk1, B4galt2, Ube2l6, Zfpl1, Col1a2, Pinlyp, Cul4a, Ptpro, Nek11, Marcksl1,
Dmac2l, Rfx7, Arc, Ttll5, Pramel1, Ptgs2, Clcn3, Ttpa, Susd5, Fam120b, Lrif1, Cdh13, Gm9936, Ikbkb, Rab3a, St8sia5, Anapc1, Sfrp1, Ppp2r5c, Rngtt, Bend5, Mansc4, Nop56, Ydjc, Bola3,
Trub1, Ccn1, Zdhhc4, Phf5a, Glipr1, Acvr2a, Pnp2, Serf1, Rhno1, Tmem132a, Crppa, Emc6, Pin1, Rpp25, Ets1, Xrcc1, Adam10, Suox, Tpp1, Dgat1, Bcl2, Fa2h, Nt5c3b, Fabp3, Fam241a,
Wfdc2, Clcn5, Hcls1, Fmo5, Elof1, Stum, Map7d2, Adamts1, R3hcc1, Hps3, Nme1, Or52n4, Atr, Cntnap5c, Adsl, Mmp25, Stk32b, Pphln1, Cdk9, Smg8, Kif9, Uqcc2, Wscd2, Ube3d, Tbc1d17,
Eif3g, Ccdc180, Bcas2, Taf7l2, Atp1b2, Bace2, Sp7, Cdc123, Ndc1, Zfp267, Shc4, Erich1, Tmem164, Ss18l2, Tgds, Jmjd1c, Znrf1, Naa50, Gm10762, Kctd6, Fbxl3, Chac2, Calm3, Gna11, Stard8,
Enox1, Rbm12b2, Actg1, Rasal3, Git1, Ngef, Scara3, Akap11, Ret, Zc3h12d, Supt20, Stat5a, Sptbn4, Syn2, Erlec1, Gm20604, Aptx, Ift43, L1cam, Nprl3, Foxr1, Fam237b, Cgas, Emc2, Ocstamp,
Dnajb9, Pwwp3a, Lrrc7, Tnk2, Zfp281, Nanog, Mogs, Utp3, Mettl3, Fam185a, Cpq, Tspyl2, Eef1akmt1, Chmp7, Mrps26, Gm12258, Gm8281, G3bp1, G6pdx, Dctn5, Ccne1, Cyb5r2, Zfyve1, Fntb, H2ac7,
Dctd, Map3k14, Nxn, Slc32a1, Thap7, Gdf7, Drc4, Cpne4, Lag3, Hck, Ppp1ca, Rfc2, Mmp28, Slc9a2, Dhx34, Rims4, Itprip, Steap3, Lims1, Slc33a2, Zswim8, Gata5, Mybl2, Alg13, Ift70a2,
Fabp7, Hdac6, Ebf4, Clstn3, Arnt2, Slc5a6, Acadl, Ogfod3, Dstn, Ftdc1, Gm20537, Klhl11, Adrb2, Atad2b, Scn5a, Brinp1, Srebf2, Cc2d1b, Tfpt, Gtf2a1l, Osgep, Trav12-2, Nsd3, Rbm28, Phlda3,
Map2k1, AU041133, Ptx3, H1f0, Chchd3, Zfp1005, Sgce, Zfp521, Hcn2, Mex3b, Adamts6, Slc45a1, Srrd, Mafk, Uimc1, Slc27a2, Txlna, Gramd2a, Tyro3, Zfp449, Rsbn1, Haus2, Csnk2b, Arhgap39, Med12,
Rps2, Cops8, Sec61b, Rgl1, Disp2, Chl1, Ndufc2, Upb1, Ccdc127, Ttf1, AU015836, Fkbp3, Foxb1, Nudcd3, Ssx2ip, Tmem119, Cep78, Caprin2, Fam78b, Sgsm2, Wdr83, Gpkow, Nt5c2, Spag9, Alox8,
Cox16, Tmem147, Nat2, CK137956, Sp100, Gpc6, Igsf9, Dtx3l, Fgf13, Ndufb6, Dgcr8, Slc19a1, Tnpo2, Crybg1, Zfp808, Nol10, Cd74, Brip1, Anxa5, Usp44, Gm21985, 9430015G10Rik, Ttc38, Lbx1, Ankrd1,
Scrib, Nr1i3, Pex12, Rab40b, Akap17b, Usf1, Cdc45, Sav1, Dhodh, Rgs21, Vta1, Nebl, Als2, Pappa2, Cnksr3, Taf6, Hspb7, Gabrp, Cyp4f39, Smad4, Pigg, Sidt2, Fastkd3, Rtl4, Inpp4b,
Appl2, Rnf170, Psmc6, Gtpbp10, Aftph, Fancd2os, Tmf1, Zfp13, Mlh1, Snap23, Wdr11, Gramd1b, Usp46, Col5a1, Kdm3b, Egr3, Ntrk1, Khdc3, Elovl1, Cobl, Ergic2, 2010109A12Rik, Tfap2e, Rnasel, Scaf4,
Rpgr, Tmem44, Rsl1d1, Svil, Bloc1s1, Hesx1, Nhlrc3, Pcdha4, Gpatch3, Tnfrsf13c, Pdss1, Rab11fip1, Cfap20, Oip5, Axdnd1, C2cd2, BC025920, Dnai4, Ranbp9, Map3k7cl, Pank4, Poldip3, Nagk, Galnt13, Slc45a4,
Heatr3, Fancm, Fbxw7, Rab37, 4931422A03Rik, Axin2, Rasl11a, Epo, Ttyh1, Wnt10b, Sgms1, Slc1a6, Dock1, Plxna2, Ubxn4, Ubxn11, Pgm2, Cep152, Fibin, Prima1, Zdhhc1, Grhl1, Xndc1, Casp6, Golga3,
Ankrd53, Kcne3, Etf1, Pgpep1l, Tomm6, Fzd10, Med13l, Ttc39b, Cnpy3, Ccdc179, Igsf9b, Snrpf, Josd1, Cyp4v3, Lrpap1, Il4ra, Kif21b, Phldb2, Klhdc3, Lins1, Donson, Sf3b4, Bdkrb2, Acp5, Hpcal4,
Fbxl15, Spindoc, Arhgap22, Nek9, Atp1a3, Mtpn, Elane, Tor4a, Gpr15, Rnf24, Smn1, Tnfrsf21, Mccc2, Cep350, Myo19, Zfp568, Atg3, Snx14, Hmgb1, Zfp251, Nkx6-2, Itfg1, Sri, Nrros, Tmpo,
Agt, Cox4i2, AI854703, Inpp5d, Ptpn18, Gpc2, Ripk1, Chmp2a, Snrpa1, Gtf2h5, Wnt3, Bicd2, St3gal2, Cgnl1, Nptx1, Ndufs5, Patj, Mmut, Grem1, Ywhae, Acad9, Emid1, Tg, Pmis2, Atp6v1h,
Ccnf, Gpd1, Drc10, U2af2, Strap, Trpc4ap, Cpeb3, Npy1r, Sox6, Rabac1, Colec12, Smad6, Impdh1, Slc25a3, Dgcr2, Kctd3, Pip4p2, Acvrl1, Fyco1, B4galt7, Spopl, Stip1, Rsph3b, Tor1aip2, H2-Q7,
Slc1a4, Micu3, Ca9, Lrrc26, Tram2, Retreg3, Crb1, Flywch1, Zfp456, Dgat2, Ccna1, Gpatch11, Tgfb1, Smc1a, Rtn4ip1, Ptk2, Chaf1b, Plppr4, Slc25a48, Alkbh5, Tenm2, Id2, Stk11, Selenbp1, Dhx29,
Gm10300, Fam110a, Rpl38, Sec14l1, Prob1, Bysl, Napb, Ninl, Tbc1d7, Cbl, Prg4, Kcnj12, Commd4, Abcd1, Gm14322, Lars2, Kpnb1, Nipal4, Nab1, Spata2l, Coq3, Card19, Hsd17b4, Vps50, Ttc9c,
Cmtr2, Pstpip2, Ddx23, Oxsm, Dcakd, Efcab14, Rarg, Wipf1, Nectin4, Acsl5, Csnk1g3, Gdpgp1, S100b, Sncg, Sub1, Prkci, Kcnk3, Btf3, Nuak2, Psmc5, Zyx, Set, Tfap4, Ctif, Pik3r3,
Ypel3, Usp3, Slc2a6, Nim1k, Arhgap11a, Ybx2, Gm4131, Ier2, Cideb, Them4, Dtnb, 4930550C14Rik, Trmt2a, Rps29, Eef1a1, Rell1, Zfp703, Ubl4a, Sec61bl, Irag2, Ubc, 1700019A02Rik, Ttc9, Galr2, Srsf11,
Hacd4, Med6, Abca8a, Aff1, Hgfac, Gapdhs, Lpar6, Trim39, Akt3, Tcim, Cyyr1, Pklr, Bmp2, Osmr, Cebpd, Foxi3, Efcab9, Myo1b, Smarcb1, Adora2b, Bivm, Schip1, Rnf135, Rap1a, Oxct2b,
Triqk, B3gat2, Camta1, Atg16l1, Stx17, 2210418O10Rik, Naga, Abhd16a, Slc4a3, Gm26920, Zfp109, Lbhd2, Myh9, Ankrd17, Ccdc57, Ccdc190, Fbxl7, Nek4, Timm10b, Snrpd2, Fsbp, Atp5pf, Lgals1, Ascl2, Got1l1,
Tmem107, Idua, Dydc1, Ccdc43, Ankrd42, Krt28, Aff4, Cpeb2, Numbl, Clu, Abcb9, Tmem176b, Apip, Plekhm2, Pgap2, Fam229a, Lmo4, Arhgef19, Naa10, Zfp954, Gng7, Cnrip1, Ing5, Ccdc6, Cyp4x1,
Nkain4, Tmem121, Cfap91, Hook2, Lamb2, Fermt1, Slc6a11, Fbxw8, Gm10642, Zfp319, Auh, Nol4l, Ripor3, B3gnt2, Sh3d19, Zbtb43, Stbd1, Vopp1, Acsbg3, Spag7, Tuba1b, Edem1, Srpk2, Akain1, Igfbp3,
Hoxb7, Exosc1, Anapc10, Hoxd4, Serpinb6c, Tacstd2, Nrtn, Crot, Adipoq, Mknk2, Ash2l, Cryz, Serpinb5, Ptpn7, Kat14, Ttc7, Zfp488, Gigyf2, Nucb2, Chrnb1, Lars1, H2bc12, Tead3, H3c1, Osbpl5,
Tma16, Iqcb1, Ggact, Padi6, Prdm14, Sbno1, Cep83, Srsf10, Atg4d, Iqgap1, Katnbl1, Mlec, Flii, Trim15, Rac1, H13, Dexi, Kifc1, Dmrt2, Cnot11, Ankrd50, Wnt16, Zc3h8, Col7a1, Fgd5,
Ceacam1, Upk2, Rsad1, Os9, Dpp7, Atoh1, Sardh, Gys1, Zfp623, Kank1, Cyfip2, Eif1ax, Fanca, Zfp758, Rnd2, Nudt13, Egflam, Taf9, Ifitm1, Ca4, Zdhhc2, Esrp1, Dnajb2, Adam15, Kalrn,
Mrps25, Isoc2a, Sult5a1, Cct8, Kcnk9, Stxbp1, Adat3, Calca, Qsox2, Ntng2, Rftn1, Mfhas1, Dffa, Cops6, Frem3, 4930519P11Rik, Mtarc2, Or55b4, Mmgt2, Sh3bp5l, Aurka, Il1r2, Gemin2, Exosc10, Zkscan5,
Calhm6, Pak3, Utp15, Osbp2, Large2, Kl, Ubqln2, Dynlt1, Anks1b, Osgepl1, Ephb1, Ankrd34a, Cimap2, Btbd8, Cchcr1, Dmrtb1, Nsd2, Rps19bp1, Adam30, Ngb, Brd10, Coro7, Snapin, Clp1, Klb,
Dnph1, Prox1, Pdlim2, Me3, Kcnj8, Pus10, Abcd3, Mpi, Keap1, Rpp25l, Lefty2, Ferry3, Kat6a, Hes1, Prr12, Prrx1, Dock8, Poln, Erbb2, Trim68, Sorcs3, Scd4, Rhebl1, Sh3gl1, Wfdc10,
Usp27x, Trir, Desi2, Cntn5, Dhps, Ankrd2, Eif4h, Tnni2, Spdye4b, Mctp2, Anp32b, Fgd2, Mto1, Dbndd2, Ptbp2, Ndst1, Slc39a6, E2f1, Rnaseh2c, Dram1, Cd47, Nufip2, Pabir2, Cyld, Capn9,
Cramp1, Coprs, Irx5, Eno1, Parn, Usp16, Pced1b, Rgs10, Esrrg, Gdnf, Swi5, Stk24, Ecpas, Mef2d, Iqsec1, Dsn1, Bcar1, Riiad1, Hfm1, Rtbdn, Rbpjl, Tanc1, Col13a1, Fahd2a, Slc66a3,
Arhgap6, Stxbp5, Mtfr2, Tmub1, Gmds, Tex12, Lhfpl7, Mest, Gadd45g, Nup214, Pax2, Fam53a, Shroom1, Cdk5, Doc2a, Tjp2, Trim45, BC024978, Adam32, Irx1, Ufd1, Nlgn2, Nrip3, Slc47a2, Chchd4,
Septin2, Rsph14, Vamp4, Faah, Hapln4, Ttc33, Bscl2, Ca12, Elovl5, Foxj2, Miga1, Ncf4, Zfp784, Col22a1, Gzmk, Kif20b, Tnfaip3, Fzd7, Grin3a, Ets2, Zfp945, Lrrn4, Zc3h12a, Pes1, St7,
Zcwpw1, Rab3ip, Mastl, Actr8, Tsnax, Tmem256, Ppm1h, Pigt, Npepl1, Tmem65, Treh, Slc17a9, Pcdh19, Elp1, Kctd7, Tnfrsf23, Arpc1b, Ddx1, Itih3, Col15a1, Rab2b, Ctsl, Fcnb, Man1c1, Ms4a4b,
Sf3b3, Lgi2, 4930447C04Rik, Rad51ap2, B230217C12Rik, Cog5, Mark4, Evc, Homer3, Gria2, Ocrl, Anxa4, Ccdc14, Kcnj4, Efna2, Snta1, Btbd1, Nkpd1, Lsm2, Has3, Cend1, Onecut2, Son, Mtus1, Pierce2,
Tsc22d2, E230025N22Rik, Ppp1r13l, Zranb2, Gnal, Dcp2, Lhpp, Uevld, Odad3, Gdf6, Shpk, Tacc1, Carhsp1, Gpn1, Dmac2, Ralgapb, Plpp2, Ttyh3, Haus5, Gxylt1, Flnc, Pak1, Tp63, Lrrc41, Plxnd1,
Setd6, Pdxk, Gng8, Emc9, Fbxl2, Mtfr1l, Gm2974, Neurl3, Lpin1, Myo6, Ipp, Otulin, Cars1, Cyp4f14, Tbc1d8, Pcdhb18, Chmp4c, Stxbp3, Ggh, Dpm1, Arl4d, Pou4f3, Smarcal1, Sf3a1, Ctnna1,
Lratd1, Mki67, Cfap221, Ppil2, Col25a1, Isl2, Cep57l1, Fundc1, Taf3, Hsd17b8, Nudt8, Hexim2, Agrn, Fam114a2, Nrbp1, Alg6, Egln3, Notch3, Palb2, Tm9sf1, Rbmxl2, Mast3, Matn4, Mettl23, Gm17606,
Trim28, Ercc3, Myl2, Smu1, Lman2l, Mcc, Rabep2, Ccdc177, Zfp446, Rxrb, Pde4b, Nr1h4, Papln, Zfand5, Bambi, Tmem63a, Csmd3, D16Ertd472e, Abhd6, Pfkfb4, Dolpp1, Aldh3a2, Ddx27, Ttll4, Hemgn,
Ucp1, Abca3, Lpin2, Arhgap44, Adra2b, Mrpl34, S100a2, Pde1a, Clec10a, Fasl, Pak4, Cbs, Myo1c, Rnd1, Leng8, Hnrnpll, Il2rb, Zdhhc23, Rpl27a, Ggct, Ndrg2, Mtch1, Atp2a3, Nfx1, Pms2,
Pate1, Rab29, Arf5, Top2b, Gnaq, Usp20, Mpzl3, Arap1, Pgpep1, Vps28, H2bc7, Adhfe1, Snrk, Fmo2, Aldh2, Anpep, Adss2, Tmem79, Arhgap42, Tenm1, Gas2l2, Rras, Cd3g, Zfp217, Ahsa1,
Mtcp1, Dip2a, Terb1, Pop1, Mettl22, Cp, Pcdhgb6, Tunar, Gjb5, Hgd, Litaf, Arhgap18, Adgra3, Spin4, Hoxa10, Cd109, Ngly1, Lin7b, Sf3a3, Ncapd2, Phf7, Tmem41b, Akr1e1, Cdk18, Ankrd37,
Naa20, Rnf6, A930002H24Rik, Lemd2, Dclre1c, Kif14, Pde10a, Arl4a, Khdc4, Sec22a, Kpna1, Nup88, Snx12, Naa12, Nicol1, Fubp1, Tmem74, Prr19, Btn1a1, Ltv1, Syde1, Igfals, Kat6b, Kcnh4, Fzd1,
Fbxo44, Ifih1, Utp20, Ablim2, Rex1bd, Eps8, Cfap77, Ddr2, Spata7, Metap1, Zkscan8, Nppb, Nat8f1, Zmat4, Tbk1, Acta1, Mrpl54, Flt3l, Pcdhgb5, Snrpd1, S100a10, Hspb1, Ergic3, Irx3, Mrps17,
Ppp3r1, Slc38a7, Rhod, Tnfaip2, Nomo1, Kif18a, Smim3, Nit1, Bora, Polr1has, Ncoa7, Ankrd55, Mmaa, Slc25a1, Galns, Mterf4, Sowahc, Irf9, Pals2, Seh1l, Zc3hav1l, Cdk17, Aqp9, Lrrc52, Adamts5,
Tal2, Sgk1, Aspn, Ptprj, Ushbp1, Rbm15b, Adgrg2, 4933430I17Rik, Spesp1, Tbkbp1, Reps2, Acot9, Satb1, Neurl1b, Ppat, Plxdc1, Rad9a, Or51b4, Sptssa, Cmtm6, F11r, Stard10, Rbm25, Afg1l, Pgm5,
Cyp2w1, Ggt5, Lrrc10b, Ptpn11, Ip6k2, Ncoa4, Tgfb1i1, Mdk, Atp1b3, Map4, Kctd2, Nr2c2, Matn3, Ap4e1, Zfp729b, Dnase1l1, Itpr3, Cldn23, Serp2, Cep44, Kash5, Plekho1, Zfp1, Zfp952, Txn2,
AK157302, Gm14443, Nphp3, Ang, Zfp989, Timm23, Gfap, Glg1, Mob3c, Coro2b, Wbp2nl, Dnah14, Rrp12, Ptpn23, Ube2q2, Plpp4, Ambp, Plekhf2, Lhb, Ammecr1, Slc35f1, Smad9, Hes2, Sod1, Tcf19,
Foxj3, Ints2, Selenop, Ttc39d, Tm9sf2, Fhl1, Stk32a, Pou2f1, Zswim7, Washc5, Yipf6, Synj2bp, Fam178b, Ccdc51, Hint1, Gab2, Pla2g12b, Hal, Gjd2, Cxxc4, Aimp1, Zc3hav1, Zbtb18, Eef1d, Phf2,
Yjefn3, Adrb1, Il11ra1, Dip2c, Lrp11, Hoxa4, Igfbp5, Hirip3, Dmwd, Hmg20b, Nacc2, Mark2, Spire2, Agpat5, Trim36, Rbp4, Trio, N4bp3, Ddx10, St6galnac3, Rpl27, Gad2, Kat8, Arfgef1, Egln2,
Tspyl5, Cyp2j9, Mtnd1, Coq8b, Cebpa, Mindy4, Lamc3, Rnps1, Pard6g, Lrrc51, Nrg3, Pdk1, Ttc21a, Gpr149, Pabir1, Gpalpp1, Itsn1, Scamp3, Champ1, Pdpk1, Epha10, Pgap3, Cask, Phf21a, Ireb2,
Zfp592, Ndufs6, Afg3l2, Zmym2, Jam2, Hacl1, Nae1, Zfp866, Tbc1d14, Csk, Osgin1, Npnt, Arhgap45, Irs3, Deup1, Sack1h, Nr2e3, Sys1, Myef2, Sod3, Upf3a, Arhgap21, Ppef2, Trak1, Gng13,
Ntf3, Mtnap1, Gm29609, Rpf2, Lrfn2, Or10aa1, Foxr2, Slx9, Smap2, Eif2s3y, Zfp467, Zfp846, Angpt1, Mppe1, Rpl22l1, Sema3d, Ctdsp1, Dnhd1, Cilp, Lzts2, 2310022A10Rik, Slc40a1, Glis1, Esx1, Dolk,
Rps6ka2, Pole, Ampd2, Saysd1, Capns1, Asb15, Ubb, Ddah2, Lig3, Mgat3, Adpgk, Tpm2, Fam110d, Ilk, Fgf7, Mfsd6l, Ddx39a, Batf3, Camk1g, Ncan, Bicc1, Ankrd54, Tmtc1, Sart3, Sec23ip,
Topaz1, Ramp3, Dnajb4, Phxr2, Ntn4, Grb14, Armc5, Lamtor1, Stc2, Pigv, Atosb, Capsl, Anapc13, Cers5, Lrrc40, Hkdc1, Amigo1, Nsmaf, Thsd1, Col6a2, Spmip2, Ncapg, Gm17535, Dnm2, Mlst8,
Phox2b, Ccdc106, Arfrp1, Srr, Mrpl45, Mrpl57, Banp, Slc24a5, Yju2b, Gtf2h2, Marveld3, Zmat1, Usp14, Guca1b, Cdh12, Tmem191, A2m, Xrcc5, Tekt2, Trav23, Pcsk7, Tyw3, Htatip2, Cmip, Traf5,
Fras1, Efcab8, Dld, Npcd, Lancl3, Htr3a, Cdk19, Evi2a, Mink1, Tgif2, Zbtb46, Ssh3, Tpgs1, Gldc, Rhcg, Hcn4, Arhgap20, Xaf1, Fgd6, Uba2, Pitx2, Sesn1, Pbld2, N4bp2, Spata1,
Sfmbt2, Adgrb1, Srsf4, Nexmif, Tgfbr3, Polr2b, Leprot, Znhit6, C1qtnf4, Ssu2, Mypop, Plscr1, Hoxc13, Alox12b, Creb1, Rps23rg1, Dctpp1, Tuba1a, Nhlh1, Nop58, Cep120, Id1, Fbp1, Acat2, Kdelr2,
Rnf17, Tfdp2, Dennd2c, Clpb, Vps13b, Tbc1d16, Phkb, Phlda2, Slc16a14, AY074887, Bmpr1a, Celf2, Mtmr1, Mtmr14, Zfat, Rhbg, Cnot12, Gatb, Ythdf1, Pid1, Tdp1, Traj11, Ei24, Efcab10, Pex7,
Hacl2, Pdf, Acot5, Rsf1, Vamp3, Zfp105, Ube2n, Plod1, Derpc, Ivd, Ccdc87, Ly6g6d, Rwdd2a, Hook1, Galnt16, Nrg1, Wnt8b, Disc1, Zfand3, Ryk, Pnma1, Tcea2, Hoxc6, Def6, Ube2s,
Actn4, Cptp, Rbm12b1, Gmnn, Pi4kb, Wdr44, Meioc, Slk, Mapkbp1, Fbxl8, Chrnd, Unc119b, Treml4, Sil1, Dpcd, Tatdn3, Wdfy2, Zfhx4, Rad1, Sumf2, Zfp58, Rnd3, Trmt1, Fgg, Arhgef26,
Mindy1, Commd3, Snrpa, Zc3h7a, Pkn1, Gls2, Klhl6, Dbt, Dync2i1, Wdr45b, Actr1a, Ttc32, Slc8a2, Mrpl13, Tmem267, Pigh, Tssk6, Baat, Sfr1, Hmx1, Emd, Cox4i1, Prrt1b, Txnrd1, Slc6a4,
Mr1, Cuta, St6galnac5, Cetn2, Dcdc2a, Mrps2, Ctdnep1, Tmem126b, Mob2, Ttll8, Rabgef1, Abcc3, Cdan1, Cd37, D7Ertd443e, Zbtb40, Sgo1, Btbd7, Dpp10, Nlrx1, Ppfia2, Clca2, Dach1, Tbxas1, Ago2,
Cimap1c, Rgs3, Tsg101, Ctsf, Sipa1l3, Akt1, Bdkrb1, Txnrd3, Calm1, Brinp3, Elk3, Echdc3, H2az2, Tpbg, Ska3, Trim3, Slf2, Dhh, Retreg2, Slc22a15, Rbfa, Faf2, Ppic, Bltp1, Itga5,
Chmp5, Sgtb, Otud7a, Rasgef1c, Rad51, Zup1, Yif1a, Tmem265, Tubb2a, Cdh10, Tmed2, Cdk2, Clip2, Smarcc1, Oxnad1, Smim1, Cldn18, B4galnt2, 9130230L23Rik, Nhlrc4, Tspan9, Slc30a9, Iba57, Zbtb20, Pgd,
Sema6d, Pnpla6, Gm20532, C2cd4b, Wapl, Dsel, Tmem60, Ufsp1, Cdc73, Gusb, Tle3, 6430550D23Rik, Kcnj10, Plekhd1, Plcb3, Taf12, Pnma2, Ddx31, Gm21992, Syt12, Dlgap4, Aldoart2, Map10, Bub3, Ints8,
Yars2, Rabif, Trim17, Pprc1, Pcsk5, Rcan2, Mroh6, Cavin3, Calml4, Tbc1d23, Mtch2, Zc3h3, Cog4, Sf3b6, Prim2, Tulp2, Atoh8, Mrpl9, Adcy3, Zfhx2, Dll4, Mymx, Cyb5b, Cd36, Copb1,
Spag1, Nmu, Srsf3, Abcd2, Arf4, Mrtfb, Ncdn, Smim10l1, Sod2, Pigz, Mtnr1a, Dusp1, Epha5, Plk1, Golga4, Csad, Dop1a, Nbeal2, Fiz1, Nptxr, Gse1, Kidins220, H2aj, Gpr160, App,
Ccdc9b, Snapc4, Zfp653, Rock1, Mrpl52, P3h2, Marchf11, Rhoc, Selenot, Ralb, Rpgrip1, Bbs4, Gtf2h3, Cwf19l2, Gm10775, Smarcd1, Coro6, Efnb2, Iqck, Slc12a8, Ssr4, Aox3, Sox9, Ifitm7, Lrrc9,
Atf5, Atg4b, Adprs, Cemip, Poc1b, Prrt3, Ube2l3, Slc7a7, Klhdc8a, Cd59b, Trim71, Cfap69, Atp6v1a, Camk4, Cnnm4, Ndc80, Ppara, Rassf5, Tpd52l1, Bcl7c, Uap1, Zfand1, Efna5, Gm20521, Pik3cd,
A630076J17Rik, Dusp26, Mgst1, Coq10b, Pidd1, Cxcl5, Hnrnpa3, Yipf5, Ap3m1, Hnrnpul2, Pkp4, Cacna1d, Gabrb3, Anapc2, Adgrf3, Prkag3, Trim35, Crtc1, Tlk2, Ap2a2, Tmem266, A130051J06Rik, Cdk14, Mrpl48, Ccdc125,
Sacm1l, Fkbp7, Rnf4, Cast, Akr1c14, Gm13090, Rabl6, Slc25a14, Oas1b, Gm1123, Smpd5, Denr, Smoc1, Nabp1, Ddx41, Zdhhc21, Hc, Il16, Dtl, Myc, Rars2, Galnt15, Alg10, Clcn6, Rps6ka1,
Ralgps2, Cep95, Mc5r, Plekha3, Ksr1, Sppl2b, Ripor2, Sorbs3, Arhgap17, Hmgn2, Gm9881, Catsper1, Triml2, Cldn34c1, Caln1, Tm2d1, Qdpr, Ano6, Perp, Tango6, Nr2f2, Slc35a3, Slc22a7, Slc20a1, Isoc1,
Ttc9b, Klf15, Myo5a, Rc3h2, AU040320, Stag2, Gm10306, Zfp658, Ube2v1, Sat2, Alas1, Fbxo46, Lrp10, Agap3, Slc35a2, Ppl, Wdhd1, Ttll6, Tmem14c, Rp2, Pgrmc1, Mov10, Naa30, Traj7, Prkra,
Fzd9, Dnaaf11, Mocs1, Lbhd1, Vps9d1, Fgf1, Gfra2, Crygn, Tomm20l, Acp6, Popdc2, Ift80, Dnaja3, Commd1b, Dchs2, Abca6, Scnn1g, Cer1, Mecp2, Zfp36l2, Cand2, Eapp, Ccr7, Cwh43, Rest,
Med17, Fam240a, Tcfl5, Tapt1, Pwp2, Tmem69, Tmem243, Mlxip, Gpat3, Foxf1, Rpl41, Psma3, Sbf2, Col6a6, St6gal1, Rgma, Pts, Efcab3, Trip6, Lax1, Glb1l, Ccdc134, Syt3, Deaf1, Krt8,
Ric3, Mapda, A330017A19Rik, Npl, Ccdc59, Dnah6, Tuba8, Nle1, Pard3, Mad1l1, Ano7, Sgo2b, Orm3, Rab24, Tcp1, Notum, Zfp92, Hebp2, Edn1, Epg5, Rbm34, Scn2a, Vdac1, Flot2, Zfp747,
Asxl2, Det1, Cfap47, Apln, Onecut3, Borcs8, Sugct, Igsf8, Ppip5k1, Borcs5, Fbxo25, Smarcd3, Strn4, Zmym3, Hook3, Rc3h1, Cnot6, Dusp16, Harbi1, Atpsckmt, Eif5, 2900026A02Rik, P2rx7, Sowahb, Wbp11,
C1qtnf6, Psmb7, Zbbx, Gm3468, Usp4, Slc39a11, Abca7, Mcrs1, Garin1a, Gm10718, Fam222b, Fosl2, Eps15, Emcn, Ikbip, Gm20708, Fam20a, Gnl3l, Rasl2-9, Srrm4, Tiam1, Ociad1, D130043K22Rik, Zmynd8, Tbc1d9b,
Vti1b, Drd5, Arid3a, Rab3gap2, Cplx2, Ccdc85a, Lix1l, Thrb, Tstd1, Plekhm1, Dpysl2, Ralgapa2, Tyw1, Ankrd60, Cyct, Tmem132e, Katnal2, Cracd, Pttg1ip, Gbp4, Gria4, Lysmd2, Exph5, Map3k8, Rgs4,
Gjc2, Zcrb1, Cibar1, Atp13a3, Clrn1, Rtl5, E2f4, Plcl2, Zfp607b, Blm, Caap1, Churc1, Pctp, Nsg1, Rpl23, Elp4, Kctd5, Angpt4, Slc2a9, Arpin, Marveld2, Kxd1, Thop1, Ugt1a6a, Rtel1,
Proser1, Ranbp6, Srsf6, Piwil1, Hpgd, Camta2, H2-Q6, Kdm6b, Naa15, Plch1, Rnf7, Cxcr4, Ssh1, Lrrc45, Nab2, Nptn, Tnpo3, Elf4, Mtrr, Slc5a8, Pea15a, Hsd17b14, Slc47a1, Hepacam2, Krt18,
Ganab, Micos13, Lekr1, Dnaja2, Abca14, Mrpl14, Polr1c, Prom1, Gpr119, Aldh1b1, Tlcd1, Gcdh, Dnah9, Aarsd1, Naaa, Nphp4, Fah, Podxl2, Brat1, Slc41a2, Xrcc3, Ctla4, Mtrex, Plk3, Trip11,
Tnfrsf1a, Tmem156, Pcdhga7, Eml2, Mlip, Uap1l1, Actn2, Steap4, Bcl7a, Aldh18a1, Hgsnat, Mapk8ip2, Tjp1, Aldh1a2, Lkaaear1, Ugcg, Caly, Blvra, Tph1, Gtf2a1, Zfp940, Scap, Prss36, Ticam1, Prss45,
Bpnt2, Bzw2, Itpr1, Nampt, Trpv4, Safb, Trpm7, Grin2a, Spsb4, Ckap5, Tll2, Slc35f3, Fos, Prr18, Sult6b1, Pde11a, Letmd1, Vav3, Eif2ak1, Pamr1, Cnot4, Slc6a19, Slc4a1ap, Hrh3, Slc16a10,
Niban2, 5730522E02Rik, Ints6, Lrrc24, Ascl4, Chd4, Mylip, Bicdl2, Slc17a7, Prkar2a, Astn2, Hpca, Pxk, Lrp2bp, Dpysl5, Tcf15, Mpg, Eogt, Mthfr, Fn1, Tdh, Zswim6, Agfg2, Zfp65, Nadk,
Btbd3, Slc6a6, Miox, Herc4, Dok2, Klf3, Zfp82, Cdk13, Myl6b, Il13ra2, Pmp22, Septin4, Tmem229b, Bnip1, Etfdh, Amt, Slc39a3, Rassf3, Nipa2, Clec4g, Sertad3, Rasd1, Riok1, Msmo1, Rbmxl1,
Polr2k, Crtap, Nmur2, Golt1b, Eid2b, Pole3, Eif4e1b
